# Osbpl3

Organism: Mus musculus
Source: miEAA, miRTarBase mature

microRNAs (5):
mmu-miR-543-3p mmu-miR-181d-5p mmu-miR-181a-5p mmu-miR-181c-5p mmu-miR-181b-5p
